negative regulation of blood pressure (GO:0045776)
Rattus norvegicus, miEAA, GO Annotations indirect mature

microRNAs (4):
rno-miR-27a-3p, rno-miR-290, rno-miR-150-5p, rno-miR-342-3p
